GO term: cell communication by electrical coupling
Species: Canis lupus familiaris
Database: Gene Ontology annotations
Description: The process that mediates signaling interactions between one cell and another cell by transfer of current between their adjacent cytoplasms via intercellular protein channels.
Identifier: GO:0010644
Parent terms: is a cell communication
Child terms with annotated genes: cell communication by electrical coupling involved in cardiac conduction (2)
Aspect: biological process
Evidence codes: IBA biological aspect of ancestor; IEA electronic annotation

Genes annotated directly (5):
- A0A8I3PLU2: involved in, IBA; IEA
- GJA1 (gap junction protein alpha 1): involved in, IBA; IEA
- GJB2 (gap junction protein beta 2): involved in, IEA
- GJB6 (gap junction protein beta 6): involved in, IEA
- GJC2 (gap junction protein gamma 2): involved in, IEA

Further genes annotated to more specific terms (2):
- GJA5 (gap junction protein alpha 5)
- GJC1 (gap junction protein gamma 1)
